Organism: Saccharomyces cerevisiae S288C
Source: Gene Ontology annotations
Aspect: molecular function
Evidence codes: EXP inferred from experiment; IDA direct assay; IEA electronic annotation; IMP mutant phenotype

Genes annotated directly (3):
- PHM8: enables, IDA PMID:18234677; IMP PMID:18234677
- LPP1 (phosphatidate phosphatase LPP1): enables, EXP PMID:10685032; EXP PMID:9603941; IEA
- DPP1 (bifunctional diacylglycerol diphosphate phosphatase/phosphatidate phosphatase): enables, EXP PMID:8940025; IEA

GO term: lysophosphatidic acid phosphatase activity
Catalysis of the reaction: lysophosphatidic acid + H2O = phosphate + monoacylglycerol.
Identifier: GO:0052642
Synonyms: 1-acyl-sn-glycerol 3-phosphatase activity; 2-lysophosphatidate phosphatase activity; LPA phosphatase activity; lysophosphatidate phosphatase activity
Parent terms: is a phosphatase activity
